Organism: Pseudomonas aeruginosa PAO1
Source: Gene Ontology annotations
Aspect: biological process
Evidence codes: IMP mutant phenotype

Genes annotated directly (2):
- PA0320 (hypothetical protein): involved in, IMP PMID:26755627
- PA0327 (hypothetical protein): involved in, IMP PMID:26755627

Further genes annotated to more specific terms (1):
- PA4107 (hypothetical protein)

GO term: calcium ion homeostasis
Any process involved in the maintenance of an internal steady state of calcium ions within an organism or cell.
Identifier: GO:0055074
Synonyms: regulation of calcium ion concentration
Parent terms: is a monoatomic cation homeostasis; is a inorganic ion homeostasis
Child terms with annotated genes: intracellular calcium ion homeostasis (1)
